Organism: Homo sapiens
Source: Harmonizome dataset Pathway Commons Protein-Protein Interactions
Set type: interacting protein
Association: protein-protein associations from low-throughput or high-throughput protein-protein interaction data
Measurement: association by data aggregation

Genes (241):
ACAD11, ACTB, ACTN1, ACTN3, ACTR3, AKAP9, ANAPC5, ANKFY1, AP2A1, ARPC2, ASB1, ASB12, ASB6, ASB7, ATG2A, BICD1, BRD8, CAND1, CCAR1, CCDC106, CDC16, CDC5L, CGN, CHM, CLASP2,
CLCF1, CNN1, COPB2, COPG2, CPSF6, CPT1A, CTNNB1, CTTN, CUL1, CUL2, CUL5, CUL7, CWC15, CWC27, DDX39A, DDX3X, DDX41, DDX50, DLGAP4, DNTTIP1, EDC4, EEF1A2, EIF4B, ELOB, ELOC,
EPB41L5, ESR1, ESR2, FAM120A, FIP1L1, FLG, FLNA, FLNB, FLNC, FMR1, FTSJ3, GFAP, GIGYF1, GNB3, GNL2, GNL3, GOLGA3, GOLGA4, GSN, GSPT1, GTF3C1, GTF3C4, GTF3C5, GTPBP4, H1-2,
H3-3A, HCFC1, HCFC2, HEATR4, HMGB1, HNRNPA1, HNRNPA2B1, HNRNPD, HNRNPH1, HNRNPK, HP1BP3, HR, HSP90AA1, HSP90AB1, HSPA6, HSPA8, HTATSF1, JAK2, KATNAL2, KHDRBS1, KMT2A, KRI1, LAD1, LARP1, LAS1L,
LONP1, LRRC1, LRRC59, LYAR, MAPK1, MAPK3, MED1, MED12, MED13, MED14, MED16, MED17, MED23, MED24, MED27, MED4, MIDEAS, MRPL44, MRPL45, MRPS15, MRPS2, MRPS21, MRPS22, MRPS27, MRPS31,
MRPS5, MRPS9, MTA2, MYBBP1A, MYL6, MYLK2, MYO1C, MYO3B, NAT10, NBPF8, NCBP1, NCOA3, NOP56, NRIP1, NT5C2, NUP205, PABPC1L, PABPC3, PABPC5, PBRM1, PELP1, PES1, PFN1, PIK3R4, PKP3,
PPM1A, PRDX3, PRDX4, PREPL, PRKDC, PRKRA, PROSER2, PRPF31, PRPH, PRRC2C, PSMD1, PTCD3, RACK1, RALY, RAN, RBM10, RBM14, RBM25, RBM43, RBM47, RBMXL2, RMDN3, RNF7, RPF2, RPL13AP3,
RPL17, RPL18A, RPL23, RPL23A, RPL29, RPL32, RPL35A, RPL36, RPL36AL, RPL3L, RPL7, RPL7A, RPLP0, RPS11, RPS13, RPS16, RPS18, RPS24, RPS25, RPS26, RPS27L, RPS3, RPS4X, RPS4Y1, RPS6,
RPS7, RPS9, RRBP1, RRP12, RTCB, SCN1A, SERBP1, SF3A1, SF3B3, SIN3A, SIPA1L2, SKP2, SLC7A6, SMAD9, SMARCA5, SMARCC2, SMC1A, SMN2, SMTN, SND1, SNRPD1, SPINDOC, SPRR1B, SRSF2, SRSF5,
SSBP1, SSR1, SYNGAP1, TAF15, TCF3, TCOF1, TEX10, THOC6, TOGARAM1, TRIM24, UBA1, UBC, UBE2D1, VIM, WDR18, WDR62

Gene set: ASB2
ankyrin repeat and SOCS box containing 2. This gene encodes a member of the ankyrin repeat and SOCS box-containing (ASB) protein family. These proteins play a role in protein degradation by coupling suppressor of cytokine signalling (SOCS) proteins with the elongin BC complex. The encoded protein is a subunit of a multimeric E3 ubiquitin ligase complex that mediates the degradation of actin-binding proteins. This gene plays a role in retinoic acid-induced growth inhibition and differentiation of myeloid leukemia cells. Alternatively spliced transcript variants encoding multiple isoforms have been observed for this gene. [provided by RefSeq, Jan 2011] (NCBI Entrez Gene Database, 51676)
Link: http://www.ncbi.nlm.nih.gov/gene/51676
